# endothelin receptor signaling pathway

Organism: Rattus norvegicus
Source: Gene Ontology annotations
Aspect: biological process
Evidence codes: IBA biological aspect of ancestor; IEA electronic annotation; ISO sequence orthology; ISS sequence or structural similarity

A G protein-coupled receptor signaling pathway initiated by endothelin binding to its receptor on the surface of a target cell, and ending with the regulation of a downstream cellular process, e.g. transcription.

Genes annotated directly (9):
- Bcar1 (BCAR1 scaffold protein, Cas family member): involved in, ISS; ISO
- Bcar3 (BCAR3 adaptor protein, NSP family member): involved in, IBA; IEA; ISO
- Crkl (CRK like proto-oncogene, adaptor protein): acts upstream of or within, ISO
- Dear (dual endothelin 1, angiotensin II receptor): involved in, ISS
- Edn1 (endothelin 1): involved in, ISS; IEA; ISO
- Ednra (endothelin receptor type A): involved in, IBA; ISO
- Ednrb (endothelin receptor type B): involved in, IBA; IEA; ISO
- Ptk2b (protein tyrosine kinase 2 beta): involved in, ISS; ISO
- Six1 (SIX homeobox 1): involved in, IEA; ISO

Genes annotated directly: involved in, ISO (4):
- Cdc42 (cell division cycle 42)
- Edn2 (endothelin 2)
- Gna11 (G protein subunit alpha 11)
- Gnaq (G protein subunit alpha q)

Further genes annotated to more specific terms (1):
- Plcb4 (phospholipase C, beta 4)

Identifier: GO:0086100
Parent terms: is a G protein-coupled receptor signaling pathway
Child terms with annotated genes: phospholipase C-activating endothelin receptor signaling pathway (1)
